Disease: pontocerebellar hypoplasia type 1A
Species: Drosophila melanogaster
Database: Alliance of Genome Resources disease annotations
Description: A pontocerebellar hypoplasia that is characterized by central and peripheral motor dysfunction, hypotonia, spasticity and failure to thrive, has material basis in homozygous or compound heterozygous mutation in the VRK1 gene.
Identifier: DOID:0060265
Synonyms: PCH1A; pontocerebellar hypoplasia with anterior horn cell disease; pontocerebellar hypoplasia with infantile spinal muscular atrophy
Parent terms: is a autosomal recessive disease; is a pontocerebellar hypoplasia type 1
Evidence codes: IEA electronic annotation

Associated genes (1):
- ball (ballchen): implicated via orthology, IEA based on VRK1 (Hsa)
